Cytotoxic T cell, Undefined, Hypophysoma 
Homo sapiens, CellMarker 2.0

Cell Ontology: CL:0000910
Papers: Tumor microenvironment defines the invasive phenotype of AIP-mutation-positive pituitary tumors. Oncogene 2019 (PMID 30867568)
Tissue: Undefined
Condition: Hypophysoma 

Marker genes (1):
- CD8A (CD8 subunit alpha): reported as CD8; experiment (PMID 30867568)
